Disease: nuclear type mitochondrial complex I deficiency 23
Species: Danio rerio
Database: Alliance of Genome Resources disease annotations
Description: A nuclear type mitochondrial complex I deficiency that has material basis in homozygous or compound heterozygous mutation in the NDUFA12 gene on chromosome 12q22.
Identifier: DOID:0112087
Synonyms: MC1DN23
Parent terms: is a autosomal recessive disease; is a nuclear type mitochondrial complex I deficiency
Evidence codes: IEA electronic annotation

Associated genes (1):
- ndufa12 (NADH:ubiquinone oxidoreductase subunit A12): implicated via orthology, IEA based on NDUFA12 (Hsa)
